D-xylose 1-dehydrogenase (NADP+) activity
Xenopus tropicalis, Gene Ontology annotations

Catalysis of the reaction: D-xylose + NADP+ = D-xylono-1,5-lactone + H+ + NADPH.

Identifier: GO:0047837
Parent terms: is a oxidoreductase activity, acting on the CH-OH group of donors, NAD or NADP as acceptor
Aspect: molecular function
Evidence codes: IBA biological aspect of ancestor; IEA electronic annotation

Genes annotated directly (2):
- dhdh (dihydrodiol dehydrogenase (dimeric)): enables, IEA
- dhdhl (trans-1,2-dihydrobenzene-1,2-diol dehydrogenase like): enables, IEA; IBA
